# KIF25

Organism: Homo sapiens
Source: Harmonizome dataset Pathway Commons Protein-Protein Interactions
Set type: interacting protein
Association: protein-protein associations from low-throughput or high-throughput protein-protein interaction data
Measurement: association by data aggregation

kinesin family member 25. The protein encoded by this gene is a member of the kinesin-like protein family. Protein family members are microtubule-dependent molecular motors that transport organelles within cells and move chromosomes during cell division. However, the particular function of this gene product has not yet been determined. Two alternatively spliced transcript variants which encode products have been described. Other splice variants have been found that lack exon 2 and the initiation codon for translation. [provided by RefSeq, Jul 2008] (NCBI Entrez Gene Database, 3834)

Genes (48):
AMOTL2, ARSB, ASPM, ATAD3B, CAVIN1, CAVIN3, CEP170, CNMD, CSPP1, DOCK7, ERBIN, HSPA8, IK, IKZF2, IL4R, IQCE, KNDC1, LMNA, LMO7, LRPPRC, MAX, MFGE8, MICALL2, MIPEP, MLH3,
MYC, NAV2, NLRX1, NRXN3, PABIR2, PDZD2, PTPN14, RAB11FIP5, RCOR3, RIMS2, RIN3, ROBO2, SCO2, SDK1, SEC31B, SPATA31E1, SPEG, TTN, TUBA4A, TUT4, UBA52, XDH, XYLT1

Link: http://www.ncbi.nlm.nih.gov/gene/3834
